Organism: Homo sapiens
Source: ChEA3 tissue library, innate immunity
Content: genes co-expressed with the factor in samples of this tissue

Co-expressed genes (300):
BNIP3P10, YWHAEP3, MS4A8, RP5-827A12.2, RP11-627K11.3, AF121897.4, AC125238.3, COX5BP8, LL22NC03-84E4.13, RARRES2P10, KRT18P40, RP11-169K19.1, OR1N2, TAS2R40, AC006499.3, ZNF652P1, RPL12P11, CHAT, RP11-810H18.1, AC007327.6, RP11-98H4.4, RP11-928F19.3, RP11-613H2.1, OR11J5P, CTD-2272D18.2,
UBE2V2P2, AC018442.1, CARD18, RP11-120I21.3, RP11-90P5.1, RP11-556O9.4, RP11-294C11.10, C11orf16, TRBV8-2, RP11-32P22.1, RANP8, ERVV-2, HSPE1P11, RP11-813P10.1, DNAJC19P4, STX8P1, GTF2IP23, RPS21P1, RP11-471L13.3, KCNJ18, PPP1R12BP1, ERICH5, ART2P, RP11-57C19.6, CTC-329H14.1,
LAMTOR5P1, PPY, XXBAC-B562F10.11, RP11-819M15.1, CT476828.11, CT476828.22, TRGJP1, CENPVL1, RP11-141O19.1, PTTG2, RP11-324J13.3, SRP68P2, TAS2R31, RP1-228P16.7, CTD-2345M20.2, CYCSP42, KRT8P44, PDZK1P1, RP1-149A16.16, BTF3P13, CTD-2244C20.1, XCR1, HMGN2P11, RPL13P4, KRT8P26,
GS1-257G1.1, MAP2K1P1, CTB-31N19.2, NHLRC1, RP13-638C3.6, RPL5P17, CUBNP3, DOCK9, RAD51AP1P1, RP11-466C23.5, ZSCAN9, GUCA1B, LHX6, RPL23AP46, RP11-454L9.2, DUX4L27, MTCYBP3, FDPSP7, MTND4LP1, FBXO27, SERINC4, NUTM2HP, RP11-325L12.3, CLEC1A, RP11-798K23.5,
CFAP20DC, SNX19P2, UBE2V1P1, GPER1, PSMD8P1, RP11-332L8.1, OR8B2, HYDIN2, RP11-79L9.2, THEMIS3P, ACTG1P14, RIMKLBP2, PFN1P4, RGPD3, SPMAP2, OR10AE1P, TRGV9, GAPDHP39, OR6K1P, TRGV4, RBP5, LRIT3, RP5-867C24.1, ZNF611, FDXACB1,
SMC1B, RP11-426L16.10, RP11-329A14.1, ZNF14, RP11-368M16.3, TENT5B, SLC25A14, HNRNPA1P41, NUTM2G, EIF4BP2, GCSAM, CTD-2021A8.2, CLEC18A, TPM3P6, ZFP82, ZNF763, ASCL4, TMEM92, SIM1, RP11-472I20.5, GAGE1, SLC66A1LP, MTHFD2P7, CELP, CCDC74A,
CNTN6, CTD-2063L20.1, ITGA2B, OCLN, DPY19L2P1, MKS1, ENO4, SMG1P6, RP11-335G20.7, RPL21P28, TRIM15, BOLL, NAGS, RPS21P4, MTX2, NBPF3, MRPL37P1, ASTE1, PTPRVP, WRAP73, GABRB1, CTD-2021A8.3, ITGB6, GLYATL2, ENPP1,
RP11-678D18.1, FOXD4L5, CDH17, RP11-366M4.15, HOXB3, DDX50P2, CDH12P2, AC004158.1, MTUS2, CLEC9A, AC005752.10, ZNF750, FAM216B, FRMPD2, CETP, ZSCAN10, HLA-DOB, ALMS1P1, ACTG1P24, HNRNPA1P38, FAAHP1, LGI4, SSX5, FAM86C2P, ZNF641,
MGAM2, RPL23AP43, RP11-574M7.1, HMBS, CNN2P4, SPDYE8, TGDS, RP11-995C19.2, RP11-157L3.11, PAQR8, DNASE1L3, RSU1P2, CTC-359D24.3, MPP3, DCAF13P3, MAGEB10, CNR2, RP11-812I20.2, TRGV3, MPPE1, ZNF252P, RP11-3L10.3, ARMC7, RP11-729L2.2, TMEM239,
FAM197Y7, RINL, RP11-1023L17.2, MYO7B, USP9YP3, JAG2, ZNF34, CTB-133G6.1, FRG2FP, GRAMD2A, CYYR1, AC068533.7, NALCN, RPL21P11, TREX2, CEL, TAF7L, NIT1, SUOX, RP11-214O14.1, RP11-798G7.4, FOXRED2, TRIM31, H3P16, RPL23AP55,
FITM2, CLPS, RWDD2A, AC093616.4, RP11-269M20.1, ARFGAP2, MTND6P18, B3GNT9, ESAM, ASB16, ADGRG7, HMOX2, CRIP3, DNAI1, KRIT1, RP11-458D21.5, GSTM4, SLC38A11, RTN4IP1, PRMT6, SDHA, RP11-289K10.1, RP11-85G20.2, PAH, ETFDH,
CLEC18C, RP11-407P18.1, DDX6P2, C10orf105, GPHRB, APBA3, RUBCNL, PHB1P19, AC097523.1, CCDC74B, SETP11, FRG2, BCAS1, RPSAP5, FAM86DP, ZNF790, RPS6KB1, ASAH2, DUSP18, FLT3, ALG10, AC010886.2, ZFP69, CLDN9, FSCN2

Transcription factor: ZNF676 (zinc finger protein 676)
